NDUFB9 (Homo sapiens): relations recorded in curated interaction databases

NDUFB9 interacts with ABCC1 (BioGRID) [PMID 22939629]; ABCC2 (BioGRID) [PMID 22939629]; ACTB (BioGRID) [PMID 31536960]; APOO (BioGRID) [PMID 32877691]; ATP5F1B (BioGRID) [PMID 22939629, 31536960]; ATP5F1C (BioGRID) [PMID 22939629]; ATP5MF (BioGRID) [PMID 22939629]; ATP5PB (BioGRID) [PMID 22939629, 26344197]; ATP5PD (BioGRID) [PMID 31536960]; ATP5PO (BioGRID) [PMID 22939629]; BCAP31 (BioGRID) [PMID 31536960]; BCAT2 (BioGRID) [PMID 33961781]; C15orf48 (BioGRID) [PMID 27499296]; CLTC (BioGRID) [PMID 26344197]; CORO1B (BioGRID) [PMID 31536960]; CORO1C (BioGRID) [PMID 31536960]; COX4I1 (BioGRID) [PMID 34079125]; COX5A (BioGRID) [PMID 31536960]; COX6C (BioGRID) [PMID 31536960]; COX7A2 (BioGRID) [PMID 31536960]; COX7B (BioGRID) [PMID 31536960]; COX7C (BioGRID) [PMID 31536960]; CPT1A (BioGRID) [PMID 31536960]; CRELD1 (BioGRID) [PMID 33961781]; CSGALNACT2 (IntAct/BioGRID) [PMID 28514442, 33961781].
NDUFB9 interacts with CYB5A (BioGRID) [PMID 31536960]; CYP2J2 (BioGRID) [PMID 33961781]; DNAJC30 (BioGRID) [PMID 33961781]; E2F4 (BioGRID) [PMID 35253629]; ELP1 (IntAct/BioGRID/HPRD) [PMID 16169070]; EMC1 (BioGRID) [PMID 27342126]; ENPP6 (IntAct/BioGRID) [PMID 26186194, 28514442, 33961781]; ESR1 (IntAct/BioGRID) [PMID 31527615]; ETFRF1 (BioGRID) [PMID 26344197]; FAHD1 (BioGRID) [PMID 33961781]; FEZ1 (IntAct/BioGRID/HPRD) [PMID 16169070]; FHIP2B (IntAct) [PMID 34882091]; FUT1 (IntAct/BioGRID) [PMID 28514442]; GALNT6 (BioGRID) [PMID 33961781]; GDF9 (IntAct/BioGRID/HPRD) [PMID 16169070]; GJA8 (BioGRID) [PMID 33961781]; GPR34 (BioGRID) [PMID 33961781]; HADHB (BioGRID) [PMID 31536960]; HAP1 (IntAct/BioGRID/HPRD) [PMID 16169070]; HLA-DQB1 (BioGRID) [PMID 33961781]; HSPA1L (BioGRID) [PMID 22939629]; HTT (IntAct) [PMID 17500595, 32814053]; ILF3 (BioGRID) [PMID 22939629]; IMMP1L (IntAct/BioGRID) [PMID 31617661]; IMMT (IntAct/BioGRID/HPRD) [PMID 16169070].
NDUFB9 interacts with ITFG1 (BioGRID) [PMID 25437307]; KLHL22 (IntAct/BioGRID) [PMID 28514442, 33961781]; LAMTOR3 (BioGRID) [PMID 22939629]; LMNB1 (BioGRID) [PMID 35271311]; LRRK2 (IntAct) [PMID 31046837]; MAGEA11 (IntAct/BioGRID/HPRD) [PMID 16189514, 25416956, 32296183]; MAPT (IntAct) [PMID 35063084]; MCCC2 (BioGRID) [PMID 31536960]; MEF2A (IntAct/BioGRID) [PMID 21988832]; MPV17 (BioGRID) [PMID 22939629]; MRPS28 (BioGRID) [PMID 22939629]; MSLN (BioGRID) [PMID 22939629]; MT-ND1 (IntAct) [PMID 19688755]; MT-ND4 (IntAct) [PMID 19688755]; MTCH2 (BioGRID) [PMID 26344197, 31536960]; MTG2 (BioGRID) [PMID 33961781]; MYCBP2 (IntAct/BioGRID) [PMID 21653829]; MYL12A (BioGRID) [PMID 31536960]; NCAPD3 (IntAct) [PMID 29028794]; NDUFA1 (BioGRID) [PMID 33961781]; NDUFA10 (IntAct) [PMID 19688755]; NDUFA11 (IntAct) [PMID 19688755]; NDUFA12 (IntAct/BioGRID) [PMID 19688755, 22939629, 24344204, 26344197, 33961781]; NDUFA13 (IntAct/BioGRID) [PMID 19688755, 33961781]; NDUFA2 (IntAct/BioGRID) [PMID 19688755, 22939629, 26344197].
NDUFB9 interacts with NDUFA4 (IntAct/BioGRID) [PMID 19688755, 27499296]; NDUFA5 (IntAct/BioGRID) [PMID 19688755, 22939629, 31536960]; NDUFA6 (IntAct/BioGRID) [PMID 12611891, 19688755, 26344197, 31536960]; NDUFA7 (IntAct/BioGRID) [PMID 19688755, 31536960, 33961781]; NDUFA8 (IntAct/BioGRID) [PMID 19688755, 26186194, 28514442, 31536960, 33961781]; NDUFA9 (IntAct/BioGRID) [PMID 19688755, 26344197, 33961781]; NDUFAF2 (BioGRID) [PMID 33961781]; NDUFB1 (BioGRID) [PMID 31536960]; NDUFB10 (IntAct/BioGRID) [PMID 19688755, 22939629, 31536960]; NDUFB11 (IntAct/BioGRID) [PMID 19688755, 28514442, 31536960, 33961781]; NDUFB3 (IntAct/BioGRID) [PMID 19688755, 33961781]; NDUFB5 (IntAct/BioGRID) [PMID 19688755, 22939629, 28514442, 33961781]; NDUFB7 (IntAct/BioGRID) [PMID 19688755, 26344197, 31536960, 33961781]; NDUFB8 (IntAct/BioGRID) [PMID 19688755, 26344197, 33961781]; NDUFC2 (IntAct/BioGRID) [PMID 19688755, 33961781]; NDUFS1 (IntAct/BioGRID) [PMID 19688755, 22939629, 31536960]; NDUFS2 (IntAct) [PMID 19688755]; NDUFS3 (IntAct/BioGRID) [PMID 19688755, 26186194, 27499296, 28514442, 33961781]; NDUFS4 (IntAct) [PMID 19688755]; NDUFS5 (IntAct/BioGRID) [PMID 19688755, 24344204, 31536960, 33961781]; NDUFS6 (IntAct/BioGRID) [PMID 19688755, 28514442, 31536960, 33961781]; NDUFS7 (IntAct/BioGRID) [PMID 19688755, 28514442, 33961781]; NDUFS8 (IntAct/BioGRID) [PMID 19688755, 31536960]; NDUFV1 (IntAct/BioGRID) [PMID 19688755, 31536960]; NDUFV2 (IntAct/BioGRID) [PMID 19688755, 33961781].
NDUFB9 interacts with NDUFV3 (IntAct/BioGRID) [PMID 19688755, 33961781]; NIPSNAP1 (BioGRID) [PMID 31536960]; NUP35 (BioGRID) [PMID 32344865]; NXF1 (BioGRID) [PMID 22658674]; OMA1 (IntAct/BioGRID) [PMID 31617661]; P4HB (BioGRID) [PMID 31536960]; PARL (IntAct/BioGRID) [PMID 31617661]; PHB1 (BioGRID) [PMID 31536960]; PHB2 (BioGRID) [PMID 31536960]; POR (BioGRID) [PMID 26344197]; PRPS1 (IntAct/BioGRID) [PMID 26186194, 28514442, 33961781]; PRRT2 (IntAct/BioGRID) [PMID 26186194, 28514442, 33961781]; RAB1A (BioGRID) [PMID 26344197]; RBBP6 (IntAct/BioGRID) [PMID 18230642, 18624398]; RHPN1 (IntAct/BioGRID) [PMID 28514442, 33961781]; RIGI (BioGRID) [PMID 32513696]; RPN1 (BioGRID) [PMID 26344197]; S100A2 (BioGRID) [PMID 33961781]; SDHB (BioGRID) [PMID 22939629, 26344197]; SH3GL3 (IntAct/BioGRID/HPRD) [PMID 16169070]; SPG7 (IntAct/BioGRID) [PMID 26186194, 28514442, 33961781]; STOM (BioGRID) [PMID 31536960]; STX4 (BioGRID) [PMID 22939629]; SYNE1 (BioGRID) [PMID 22939629]; SYNE2 (BioGRID) [PMID 22939629].
NDUFB9 interacts with TACR1 (BioGRID) [PMID 33961781]; TGOLN2 (BioGRID) [PMID 35696571]; TIMMDC1 (IntAct/BioGRID) [PMID 24344204]; TOMM5 (BioGRID) [PMID 31536960]; TRIM25 (BioGRID) [PMID 29117863]; TRIM67 (BioGRID) [PMID 36215168]; UBC (BioGRID) [PMID 28190767]; UBE2E1 (IntAct) [PMID 19549727]; UQCRC1 (BioGRID) [PMID 31536960]; UQCRC2 (BioGRID) [PMID 31536960]; VAPB (BioGRID) [PMID 31536960]; VDAC1 (BioGRID) [PMID 31536960]; VDAC2 (BioGRID) [PMID 26344197, 31536960]; XRN1 (BioGRID) [PMID 15231747]; YIPF3 (BioGRID) [PMID 33961781]; ZRANB1 (BioGRID) [PMID 35944360].
NDUFB9 is affected by FAD (IntAct) [PMID 14681455, 16756485, 16828051, 24344204, 30030361]; FMN(3-) (IntAct) [PMID 14681455, 16756485, 16828051, 24344204, 30030361]; Fe2S2 iron-sulfur cluster (IntAct) [PMID 14681455, 16756485, 16828051, 24344204, 30030361]; Fe4S4 iron-sulfur cluster (IntAct) [PMID 14681455, 16756485, 16828051, 24344204, 30030361]; iron-sulfur cluster (IntAct) [PMID 14681455, 16756485, 16828051, 24344204, 30030361].
NDUFB9 is in a complex with MT-ND1 (IntAct/CORUM) [PMID 12611891, 14681455, 16756485, 16828051, 24344204, 30030361]; MT-ND2 (IntAct/CORUM) [PMID 12611891, 14681455, 16756485, 16828051, 24344204, 30030361]; MT-ND3 (IntAct/CORUM) [PMID 12611891, 14681455, 16756485, 16828051, 24344204, 30030361]; MT-ND4 (IntAct/CORUM) [PMID 14681455, 15317750, 16756485, 16828051, 24344204, 30030361]; MT-ND4L (IntAct/CORUM) [PMID 12611891, 14681455, 16756485, 16828051, 24344204, 30030361]; MT-ND5 (IntAct/CORUM) [PMID 12611891, 14681455, 15317750, 16756485, 16828051, 24344204 and 1 more]; MT-ND6 (IntAct/CORUM) [PMID 12611891, 14681455, 16756485, 16828051, 24344204, 30030361]; NDUFA1 (IntAct/CORUM) [PMID 12611891, 14681455, 16756485, 16828051, 24344204, 30030361]; NDUFA10 (IntAct/CORUM) [PMID 12611891, 14681455, 16756485, 16828051, 24344204, 30030361]; NDUFA11 (IntAct/CORUM) [PMID 12611891, 14681455, 16756485, 16828051, 24344204, 30030361]; NDUFA12 (IntAct/CORUM) [PMID 12611891, 14681455, 16756485, 16828051, 24344204, 30030361]; NDUFA13 (IntAct/CORUM) [PMID 12611891, 14681455, 16756485, 16828051, 24344204, 30030361]; NDUFA2 (IntAct/CORUM) [PMID 12611891, 14681455, 16756485, 16828051, 24344204, 30030361]; NDUFA3 (IntAct/CORUM) [PMID 12611891, 14681455, 16756485, 16828051, 24344204, 30030361]; NDUFA4 (CORUM) [PMID 12611891, 15317750]; NDUFA5 (IntAct/CORUM) [PMID 12611891, 14681455, 16756485, 16828051, 24344204, 30030361]; NDUFA6 (IntAct/CORUM) [PMID 12611891, 14681455, 16756485, 16828051, 24344204, 30030361]; NDUFA7 (IntAct/CORUM) [PMID 12611891, 14681455, 16756485, 16828051, 24344204, 30030361]; NDUFA8 (IntAct/CORUM) [PMID 12611891, 14681455, 16756485, 16828051, 24344204, 30030361]; NDUFA9 (IntAct/CORUM) [PMID 12611891, 14681455, 16756485, 16828051, 24344204, 30030361]; NDUFAB1 (IntAct/CORUM) [PMID 12611891, 14681455, 15317750, 16756485, 16828051, 24344204 and 1 more]; NDUFB1 (IntAct/CORUM) [PMID 12611891, 14681455, 15317750, 16756485, 16828051, 24344204 and 1 more]; NDUFB10 (IntAct/CORUM) [PMID 12611891, 14681455, 15317750, 16756485, 16828051, 24344204 and 1 more]; NDUFB11 (IntAct/CORUM) [PMID 12611891, 14681455, 15317750, 16756485, 16828051, 24344204 and 1 more]; NDUFB2 (IntAct/CORUM) [PMID 12611891, 14681455, 15317750, 16756485, 16828051, 24344204 and 1 more].
NDUFB9 is in a complex with NDUFB3 (IntAct/CORUM) [PMID 12611891, 14681455, 15317750, 16756485, 16828051, 24344204 and 1 more]; NDUFB4 (IntAct/CORUM) [PMID 12611891, 14681455, 15317750, 16756485, 16828051, 24344204 and 1 more]; NDUFB5 (IntAct/CORUM) [PMID 12611891, 14681455, 15317750, 16756485, 16828051, 24344204 and 1 more]; NDUFB6 (IntAct/CORUM) [PMID 12611891, 14681455, 15317750, 16756485, 16828051, 24344204 and 1 more]; NDUFB7 (IntAct/CORUM) [PMID 12611891, 14681455, 15317750, 16756485, 16828051, 24344204 and 1 more]; NDUFB8 (IntAct/CORUM) [PMID 12611891, 14681455, 15317750, 16756485, 16828051, 24344204 and 1 more]; NDUFC1 (IntAct/CORUM) [PMID 12611891, 14681455, 16756485, 16828051, 24344204, 30030361]; NDUFC2 (IntAct/CORUM) [PMID 12611891, 14681455, 15317750, 16756485, 16828051, 24344204 and 1 more]; NDUFS1 (IntAct/CORUM) [PMID 12611891, 14681455, 16756485, 16828051, 24344204, 30030361]; NDUFS2 (IntAct/CORUM) [PMID 12611891, 14681455, 16756485, 16828051, 24344204, 30030361]; NDUFS3 (IntAct/CORUM) [PMID 12611891, 14681455, 16756485, 16828051, 24344204, 30030361]; NDUFS4 (IntAct/CORUM) [PMID 12611891, 14681455, 16756485, 16828051, 24344204, 30030361]; NDUFS5 (IntAct/CORUM) [PMID 12611891, 14681455, 16756485, 16828051, 24344204, 30030361]; NDUFS6 (IntAct/CORUM) [PMID 12611891, 14681455, 16756485, 16828051, 24344204, 30030361]; NDUFS7 (IntAct/CORUM) [PMID 12611891, 14681455, 16756485, 16828051, 24344204, 30030361]; NDUFS8 (IntAct/CORUM) [PMID 12611891, 14681455, 16756485, 16828051, 24344204, 30030361]; NDUFV1 (IntAct/CORUM) [PMID 12611891, 14681455, 16756485, 16828051, 24344204, 30030361]; NDUFV2 (IntAct/CORUM) [PMID 12611891, 14681455, 16756485, 16828051, 24344204, 30030361]; NDUFV3 (IntAct/CORUM) [PMID 12611891, 14681455, 16756485, 16828051, 24344204, 30030361].